Organism: Homo sapiens
Source: Harmonizome dataset DISEASES Text-mining Gene-Disease Association Evidence Scores
Set type: disease
Association: gene-disease associations from automated text-mining of biomedical literature
Measurement: association by text-mining

Genes (1114):
JAK2, CD79A, CD34, B2M, IL6, THPO, CD38, MPL, FGFR3, CD19, NCAM1, SDC1, CSF2, JAK1, STAT3, MAEA, BCR, ALB, CCND1, TET2, FGFR1, IFNA1, TNFRSF11B, PTPN11, IL6R,
DKK1, AKT1, ALPP, ALPG, ALPL, CRBN, HRAS, CSF3, TP53, BCL2L1, IRF4, IGLV7-43, ABL1, CD177, CRP, MAF, ITGA5, MAFB, ASXL1, FIP1L1, TNFSF11, IFNA2, FLT3, CDKN2A, IL3,
ITGB3, PDGFRB, CASP3, EPO, ANXA5, HSP90AA1, CD33, CD4, XBP1, CCL3, TNFSF10, CKS1B, CD40, IGF1, CXCL12, PDGFRA, BCL2L11, RARS1, CCND2, FN1, CALR, NRAS, MAGEC1, VWF, VAPA,
MTOR, CTRL, KRAS, TGFB1, PF4, VEGFA, ITGA4, LYZ, CASP8, HDAC9, PPBP, TNF, CASP9, NSD2, F8, FGF2, INA, ACP3, CD44, BAX, IL1B, AGO2, BGLAP, PIGA, SH2B3,
IL2, EPOR, BIRC5, FGFR1OP2, ABCB1, SERPINC1, BST2, XIAP, ICAM1, EZH2, PTH, TNFSF13B, MPO, CD5, PARP1, KLRK1, SRC, IGF1R, SLAMF7, ZMYM2, JUN, SPA17, CCND3, PSMB5, BCL2,
NFKBIA, RUNX1, HLA-G, CD27, F2, HLA-A, ETV6, PTHLH, F3, CD40LG, CD9, TYK2, HLA-C, PAX5, EVPL, GRB2, MUC1, BIRC2, USHBP1, NF1, TFRC, SRSF2, ITGA2B, CD22, ITGAM,
NOTCH1, MYC, RB1, FTL, FTH1, F5, IGHV1-2, TENT5C, HDAC4, IDH1, DIABLO, SLC3A2, SMUG1, IKZF1, BCL6, FXYD5, VCAM1, CD80, PRDM1, TF, FUT4, CXCR4, PIM2, FCER2, JAK3,
HPSE, CXCL9, ZNF77, NFE2, PROS1, CDK9, CCR1, CDR1, IL11, ITGAL, MYEOV, LYN, CD86, CD7, CD68, IRF8, PGRMC1, IL4, NUP98, CBL, ADAMTS2, RPS6KB1, OSM, STAT1, MAGEA3,
THY1, SOCS3, IL1A, CEP43, OAF, PTPN3, JAG2, BIRC3, SELP, EIF4EBP1, ERN1, TRO, HMMR, ZBTB25, CDR2, IDH2, MMP9, POLR1G, FASLG, BCL9, PTPN6, SPP1, HLA-B, PSMA7, DAZAP2,
SAMSN1, HOXA9, PRF1, CCR7, ZHX2, LONP1, DNMT3A, CCR4, BTK, FRZB, HSPA4, TRAF3, IGHV3-30, USP14, SETBP1, SRGN, CD79B, U2AF1, H3-7, EIF2AK3, B3GAT1, H3-3B, H3-3A, HP, CALCA,
MYO1G, HOXD9, HDAC6, HPR, CDKN2C, AURKA, PAX2, GP1BA, VPS45, SP7, NAAA, FEN1, ANG, FLT1, PTEN, LCK, LTA, PRAME, SFRP2, CD52, CDKN1A, NFKB1, HAMP, MCL1, ABCG2,
UCHL5, BLOC1S2, ATF4, NBPF10, PTPN12, FGF1, PGK1, FBXL20, PTPRD, PSMA5, MAPK3, IL2RA, HBA1, CD226, CD74, NR3C1, HBA2, ITGB7, SOST, NFKB2, CD8B, PRKN, SOCS2, MMP2, WWOX,
CYLC2, GAB2, BIK, KDR, MAP3K20, IGHV5-51, TTR, ZDHHC9, DEPTOR, PTPRC, CD200, IFNLR1, UMOD, GPRC5D, CDK6, WNT3A, THBD, TACC1, JARID2, FOS, GNGT1, MDM2, FER, RNF167, MET,
RUNX2, A2M, BMP2, CDK4, ANGPT2, CD24, IKZF3, PPEF1, LPO, ABCC3, CCP110, MAPK8, PCNA, CD58, CD36, FOXP3, PSMC1, H2AX, FCGR1A, MGP, CD37, XAF1, TNFRSF17, CDKN1B, CD81,
CA13, RELA, CSF2RA, ELN, RARA, APAF1, CDC25A, HMGA2, SAA1, WT1, SH2D1A, CISH, ITPRIP, ANGPT1, NBPF8, AIFM1, TPT1, NOP2, GFI1, RPS14, KITLG, GDF15, TRAF6, PLG, IGHV4-39,
SETD2, NFATC1, DIS3, BDNF, TOGARAM1, C1orf35, FASTKD4, DTX4, PLAU, CCDC28A, LSM2, TACC3, MICA, CHEK1, PSMB7, CCDC110, CTAG2, CD47, SSX1, MAG, PIDD1, G6PD, TNFRSF10B, GBA1, GATA2,
CILK1, CD46, AURKB, PTGS2, PIAS3, MAGEA1, CD59, CD83, DNMT3B, TBX1, SCARB2, IGH, GZMB, SLC5A7, ZMYM3, MTHFR, NOG, FKBP5, IBSP, CSN1S1, CSF1R, TNFRSF11A, CCNB1, CHST9, MS4A1,
KANK1, SUZ12, ITGA2, UBE3C, GATA1, IRF1, HOXB7, IL16, NRG3, ZKSCAN3, NPM1, SFRP1, CYP2C19, GGT1, ENDOG, DAP, GLIPR1L2, MYO18A, MUM1, RAD51, DDIT3, IGHV3-9, COL18A1, IKBKB, MEIS1,
CSF3R, TSPO, ADA, CCDC88C, AICDA, SEMG1, CEP85L, GPAT2, ANXA2, POLA1, LAMP1, CYGB, ABCB6, IL7, INPP5D, GPATCH4, PDCD5, FKBP4, CD70, DNTT, RAP1A, EIF2S1, MYD88, VAV1, ALK,
STAT5A, SCARB1, FDPS, SYK, HIF1A, HDAC1, CUX1, KDM6A, CUL4A, FAIM, BNIP3, TOP1, TYRO3, CDKN2B, COL1A2, SSX4, SSX4B, AR, CDC37, DAPK1, RESF1, HS2ST1, CD69, CD1D, TLR1,
RCE1, MBOAT2, RAB8A, SLC5A5, RHD, HAS1, RAB8B, CDAN1, TNFRSF13C, SF3B1, ADCYAP1, LGALS3, RFC1, MLLT3, FCER1A, PSORS1C2, CCPG1, IL1RN, CTLA4, BCL10, SLC7A8, NOL3, CASP10, CUBN, INTS3,
CTSG, TNFRSF1A, RNASEH2A, PTK2B, LRP5, MX1, FAM53B, TNFRSF13B, MED31, GARRE1, XPO1, CXCL8, CASP4, EFCAB6, DLL1, MSH6, BMI1, PPP1R16B, RAG2, BRD4, CXXC5, CDK1, ORC4, BAGE2, CTSK,
TTI1, CNTN6, FGFR2, GOT2, SLC22A16, IL15, CCL2, OAT, IL10, JAG1, PNMA2, RABEP1, SKP1, SSX5, CHL1, TELO2, CDK2, RELB, HOXA10, MIRLET7E, CAT, SERPINF2, MIR130B, CD63, IGHV4-34,
GOLGA7, SMIM3, TRIM37, GOT1, MATK, KIT, IL7R, SH3D19, CCR5, STAT5B, UBA1, C1QBP, ATM, TACC2, BMP6, GYPC, CCR2, HBEGF, HSF1, DDB1, AKAP4, WDHD1, ASF1B, CYP2C8, IVNS1ABP,
DNAJC17, ACVR2A, ATF3, SLC14A2, GLIPR1L1, USP47, NT5E, ATP8B4, NOTCH2, CLCF1, NBEA, NOTCH2NLA, SPACA3, ZNF292, ORAI3, MIR21, MYB, SKP2, HNRNPA1, TMED5, RHCE, PI3, REL, FBXO9, CST3,
DYNC1I1, MAPKAPK2, LDHA, MTF2, CXCL10, CD28, ATF6, OSTC, WDR43, IRF2, BRD2, SP1, EGR1, MAPK9, FAS, ZMAT4, PROM1, PIM1, AHSG, CDC26, TEX14, TMEM11, SELPLG, ESR1, SSBP2,
NCR1, ENG, ARHGEF1, CREB1, KRT84, TRAP1, PLK1, BCL7C, GPR26, YY1, SEBOX, PPT1, INS, MCAM, UBE2H, NSD3, PSG9, FOXP1, HSP90B1, SULF2, CHIC2, PLD5, HDAC2, GMPS, TIMP1,
ANKHD1, SOCS1, VIL1, MAPK14, TNFSF8, MIR145, LAT, ULK4, ART4, BAG2, TRAF1, TLR9, HSPA5, CSGALNACT1, P2RX7, TRIM4, COL21A1, IFNW1, CAMLG, PBK, CXCR3, F2R, DAPK2, FBXL5, BACH2,
ASRGL1, ODC1, KMT2A, GUSB, ANAPC11, EZH1, DIS3L, TRIM13, IL17A, CARS1, AFP, YBX1, MKI67, SERPINE1, SOX30, IFNA7, FCGR2A, MECOM, DNMT1, NUF2, AKAP17A, TNFRSF10A, CKAP5, MICB, PTPRJ,
MAP1LC3B, CSF1, PREB, TLR10, KLRC2, BLNK, IFNB1, RENBP, HEXIM1, CDH1, DTX3, PLAT, TYMP, TG, SOS1, USP7, PHYH, CALM1, CD55, HNRNPH3, CPSF6, NQO2, DOK1, PPARG, PKLR,
RNF6, ANXA2R, TCN2, EBF1, SLAMF1, CT45A1, GARS1, NFAT5, TNFRSF1B, ZNF577, CSGALNACT2, TOP1MT, ING1, RET, JUNB, HCK, IGHG4, ZFAND2A, HDAC3, TIMP2, PVR, BTBD2, WARS1, DNAJB4, MEGF9,
CYLD, DKK3, PDGFB, CAPRIN2, GPSM1, WSB2, PIK3CD, KDM1A, MATN1, XRCC6, RASA4, ENO2, PTN, DLEU2L, VPREB3, FGFR4, AQP1, PPIG, LGALS7, USE1, RABGGTA, ANP32E, CACNA2D4, EIF4E, PRIMA1,
VCY, VCY1B, WNT4, GBP3, CR1, CCN1, IL25, SLC2A11, CASP2, ALAS2, RETREG1, ICAM3, SLC19A1, HBG2, DNAJA1, TCF3, ZBTB20, SESN2, SHOC2, NACA3P, DOCK6, SAMD9L, POLR3G, IMPA1, NACA,
GPX8, SIPA1, CAND1, ARHGAP26, SON, PTPRT, PTS, SAMD9, WIF1, TBXA2R, ATP6V0A2, RPN1, NID2, HOXA11, CARD6, TIE1, SPRED1, CD207, OPRK1, CEACAM8, PIN4, DEFA4, PGM1, DUSP1, MIR183,
SFRP5, CALM3, CALM2, MIR190A, PTPN13, STIL, TCIRG1, SCLT1, PIK3R1, PSTPIP2, DIDO1, CD200R1, ZFPM1, SFRP4, BCL11A, SPAG9, KHDRBS3, NANS, NFIB, IGHA1, CRADD, GAS2, TFG, CYP51A1, FDFT1,
GET1, HAUS3, CEBPB, RNF19B, NTRK1, PACRG, CD164, CRKL, ITGAE, ETS2, BMP10, DLEC1, CCNT1, SULT2B1, PORCN, NAT8, HBB, JUND, DYRK1A, NUAK1, EXT1, MVP, SERPINA6, TUG1, CARD17P,
PRKAR2A, AKAP11, BECN1, CDK13, LMO2, SUMO3, PPP1R15A, HMGB3, ROCK1, SUMO2, LHX2, SPN, CEACAM6, SMC3, EMC10, PAF1, HGF, VCAN, MRC1, RASA3, NNAT, RUNX1T1, CFP, AKT2, PJA1,
RXRB, TCN1, LGALS12, ARID4B, DCT, MREG, OLFM4, RUBCNL, ORAI2, SGMS2, CSRP2, PIK3R2, YARS1, PKM, ENOSF1, ALAS1, UROS, ZC3H13, FGF12, HLA-DPA1, JADE1, MYSM1, RDH11, MASTL, SERINC5,
BCAM, HSD17B12, FANCL, SLC14A1, MACROD2, NFATC4, LOX, ZNF165, NIN, PTGS1, LILRB2, HYDIN, SMAD4, GBP2, IRAK2, CNTLN, BACH1, SCRIB, PDGFA, CDH13, HOXB6, LRBA, FLCN, TAC4, EFNA5,
IGLV2-8, MAFG, ACHE, ABCG4, NDUFS7, SLCO2A1, FAT4, STIM2, FGR, HDC, PCM1, MAFF, S100A10, IDS, GFI1B, CFH, HOXB8, BUB1B, XCL2, CRABP2, PAWR, ZNF287, ST3GAL6, HOXB5, GPS2,
NGFR, ITGB5, GSTT4, GSTT1, AP3D1, TUBA1A, SLC7A5, SCNN1G, ARID4A, HOXB3, SCARA3, KREMEN2, TNK2, SYNCRIP, ATG13, SPTA1, INHBE, MKNK1, COPS3, TGFBR2, HGFAC, GIT2, CDC25C, IPO4, FPR1,
BUD23, DAAM1, CIITA, DDX43, SOD2, RCBTB2, CDC20, STX16, ITPA, BTBD3, EGLN1, PSMB2, IARS1, CHST8, PCDH10, PPP1R13L, DEK, TIGAR, TRAF5, CMAS, TAGAP, PNPLA6, CDK5R2, MGAT3, DSCR8,
BAG3, SIRT1, EP300, APPL1, HAGH, TUBG1, DDX5, KLHL20, ING4, IFI27, INSIG1, CMTM5, MIR223, SEC61A1, S1PR1, TSC22D3, BAP1, PSME4, NCAPG, FMN2, ITGB1, IL6ST, LIN7A, SEZ6L, ABCB7,
COX5A, MPIG6B, PSME2, CDK19, ETHE1, PSMB3, WWTR1, MAP3K8, KIF21B, LIN9, CLEC11A, FUT8, IGLV3-10, BMP8B, BMPR1B, FCRL5, FGF7, LDHC, SEPTIN8, APCS, NSMCE2, DLX5, PXN, ADAMTS9, NRG2,
XKR4, CFLAR, CXCL5, MAGEA4, HYAL3, NCR2, NPRL3, CD82, RHOD, COASY, DLK1, INTS11, CD247, HK2

Gene set: bone marrow cancer
A hematopoietic cancer that derives_from the blood-forming stem cells of the bone marrow. (Human Disease Ontology, DOID_4960)
